GO term: regulation of receptor internalization
Species: Drosophila melanogaster
Database: Gene Ontology annotations
Description: Any process that modulates the frequency, rate or extent of receptor internalization.
Identifier: GO:0002090
Parent terms: is a regulation of receptor-mediated endocytosis
Regulates: regulates receptor internalization
Child terms with annotated genes: negative regulation of receptor internalization (2); positive regulation of receptor internalization (5); regulation of postsynaptic neurotransmitter receptor internalization (1)
Aspect: biological process
Evidence codes: IBA biological aspect of ancestor

Genes annotated directly (1):
- Flo1 (Flotillin 1): involved in, IBA

Further genes annotated to more specific terms (8):
- Nedd4 (Nedd4)
- spartin (spartin)
- PICK1 (Protein interacting with C kinase 1)
- siz (schizo)
- CG15118 (uncharacterized protein)
- dally (division abnormally delayed)
- Graf (GTPase regulator associated with FAK)
- comm (commissureless)
